Organism: Homo sapiens
Source: TFLink, small-scale evidence

Targets (2):
- MMP9 (matrix metallopeptidase 9): inferred by curator [TRRUST]; PMID 19724058, 29087512
- MYL9 (myosin light chain 9): inferred by curator [TRRUST]; PMID 19724058, 29087512

Transcription factor: TIRAP (TIR domain containing adaptor protein)
